# Periapical tooth abscess

Organism: Homo sapiens
Source: Human Phenotype Ontology gene annotations

A tooth abscess that occurs at the tip of the root (apex) of a tooth.

Genes with this phenotype in their diseases (1):
- DLX3 (distal-less homeobox 3): Tricho-dento-osseous syndrome (ORPHA:3352, frequent)

Identifier: HP:0030758
Parent terms: is a Tooth abscess
